H9 Cells
Homo sapiens, Harmonizome dataset Roadmap Epigenomics Cell and Tissue DNA Methylation Profiles

Set type: cell type or tissue
Association: gene-cell type or tissue associations by differential methylation of gene across cell types and tissues
Measurement: DNA methylation by bisulfite sequencing, MeDIP-seq, or MRE-seq

High dna methylation (692):
KLB, FGF7P3, GCN1, ACOT2, CGAS, LRRC61, PKD2L2, SPATA13, RYR1, CD14, PPP3CA, BTBD17, SLC66A1LP, NEK9, RABEPK, UST, LOC554249, TMEM201, GRIK5, QPCT, KAAG1, DCDC2, SULT1A1, MEDAG, SH3BP4,
TEX26-AS1, SAMM50, HOMER3, TRPM8, APOLD1, FADS3, CRYZ, DUSP23, ACTL10, KCNH6, DDX47, PCDHB17P, NECAB3, PNOC, DDX49, RHBDD3, MUM1, MEGF10, PFKP, SLC45A1, KIF5A, TSPAN10, PDE3A, PAQR8, EHMT1,
SERHL, FAM201A, SLC5A4, MIR372, RGPD8, SLC9B1, USH1G, BOP1, SLC25A37, ZNF732, GDF1, PCDHB14, UPF2, CNTNAP3, LINC00605, WBP1, LOC399815, PCDH8, INO80B-WBP1, DLGAP2, STAB2, DHX34, EBI3, CDHR3, UBQLN3,
DOK3, FRG1BP, RALBP1, BAP1, PALB2, TADA2B, DCTN5, BCL2L10, ZNF365, OVCH1, ZSCAN21, RGS6, TBCE, ACTN1, RNF144A, OPRD1, CYP26C1, DCAKD, KMT2A, NEK5, ANKRD23, AMZ1, CD68, NALF1, RTBDN,
CARD11, C5orf63, SLC27A1, DNAJC16, AGMAT, DAW1, ADAMTS20, DNM2, OVCH1-AS1, ATP6V0D1, CACNA1E, PABPC4L, LOC100131691, ZNF177, SPIRE1, BRD1, KCNJ3, SOBP, PSD2, SCN8A, TBC1D8, RPL18A, KREMEN2, ACOT1, HTR1A,
CEBPE, RXFP3, IPO7, CCAR1, PRSS3, FSCN3, EMID1, IQCK, TCOF1, RPS15AP10, CTSF, PSMD6, ASTE1, NKX6-3, GPATCH8, RGS7BP, MYH7B, C10orf105, CHRNA2, CSNK1A1L, SEC16A, MYORG, PABPC3, CCDC68, HNRNPH1,
ZNF454, KPNA6, ATP13A3-DT, PAQR6, TDRD5, PLA2G6, NOL10, IVD, SLC12A7, HPDL, ZBTB37, COL4A1, CCHCR1, RPS15, FER1L5, LINC00467, MZF1, RNF213, TPCN2, LRP1, DMRT2, ELAVL1, CHRNB3, LRP5, MXD3,
ALLC, RNF17, LOC401557, LYRM1, ZNF646, ZNF876P, HLA-DQB1, SEMA4B, WDR6, JAM2, ZNF300, TRIM4, SYT16, ITPRIP, UBE2T, SUN1, EP400, SART1, SFI1, ZBP1, ZAP70, LMCD1, EEIG1, ZFYVE1, LAMTOR5,
TUBAL3, H1-8, PTPRC, KXD1, DYNC1H1, RPS6KA1, TF, COL7A1, TESK2, DNAJA4, SS18L1, FLNB, DIS3L2, PRMT2, C5orf52, DPPA5, LOC375196, RAP1GAP2, SLCO2A1, MARCHF4, C5AR1, DNMT1, FBLN7, CLN8, CCT3,
ZNF790-AS1, ECI1, RAB3D, CARS2, BLM, SLC22A16, NOP53, DISP3, ELF2, STC2, HSPA1L, HSPA1B, HSPA1A, ZNF135, MIR551A, APBA3, ENTR1, DNA2, CERS1, EDIL3, ZNF506, DPP9, ZPBP2, NDUFS6, GALNS,
HAO2, NUPR2, FBXO15, WDR24, PRSS33, ZNF280D, ANKRD20A8P, F7, SREBF2, MAD1L1, VENTXP7, CDKAL1, HLA-J, ZC3HC1, VPS37B, PPFIBP2, CHRM3, GNA12, ZP3, GABARAPL2, NTN3, ALDOA, SLFNL1-AS1, SNX30, CMTM1,
CNP, PRR15, SLFNL1, ABCG5, CAVIN1, ST6GAL1, SNN, PMEPA1, RALGDS, IKZF2, ZSWIM9, CEACAM16, SLC25A45, NDST1, SQOR, SDK2, LAMB2, NAPA-AS1, MYOM3, GGN, CLPSL1, ZNF473CR, FGF7P6, TCF25, LCK,
ZFP91-CNTF, ZFP91, BCL2L13, TAF7L, LCN6, PCDHB6, TFDP1, LINC00639, LORICRIN, NAPA, GFOD3P, LINC00299, CDC50B, PRMT2IP, PSMA3-AS1, TSSK6, PLK3, CLPB, ODF2, FLNC, WIPI2, MS4A13, NOD2, SPATA31F1, LRP5L,
TTC17, RPA1, HSPG2, ENPP2, RAC1, TADA2A, RPL38, SNX11, LIG1, ABCC1, FAM174C, DET1, DSCR9, UBE2I, SRCAP, ARMC7, FAM90A25P, TKT, DIAPH3, POU6F2, TMEM258, MIR548AP, TSR3, LSM14B, MAP3K5,
CRCT1, MIF4GD, PTGER3, RAD54L2, EBNA1BP2, TMEM245, SPTAN1, TTLL1, NOS1, ZNF568, WDR4, SPHKAP, CHCHD3, CDT1, ZNF488, URB1-DT, LRRC24, CERK, ACTA1, CACNG2, NLRP6, MIR138-2, KCNB1, MYO3B, GJD4,
TRAP1, TKFC, NFYA, ZNF562, MYH11, HLA-H, DDX12P, HNRNPL, FAT3, HCAR1, LOC90834, APBA2, MORC3, IFT54, DPP3, SPG7, PARD6G, CA5BP1, SDHAP2, ADRA2A, RBM10, ZFHX4, HLA-G, SLC25A2, XRCC3,
CYTH2, DENND3, CEBPA-DT, FUNDC1, EIF3B, IGSF21, NEIL2, DHDH, LRRC8A, IP6K1, RASSF2, LOC100129034, CCDC170, TFPT, LYRM2, ELL, ANK1, TTLL13, NGRN, DNASE1, CFAP300, GATD3, PBX4, CTAGE11P, POLR2E,
KRTAP10-9, LOC100507391, RCOR1, OAZ1, RWDD2B, ZNF274, PARD6G-AS1, LCN10, KAT2A, TOMM6, LOC100128361, PICK1, GFRA4, LINC00571, CCDC177, ANKRD6, CIZ1, CENPT, AMBRA1, FBXL6, H3C3, SBF2, ZNF573, LOC644189, LEP,
LRP8, SPOP, AGMO, NHLRC1, PZP, RUFY2, KRTAP10-8, RIT2, PRICKLE4, CEACAM21, SLC7A9, TRMT1, THAP7, DPH6, PRKCH, RNF216, SLC12A9, KCNK12, EFCAB6, TPM4, ST3GAL2, CHRND, HSPA2, SLC29A3, CDH19,
ZNF559-ZNF177, NANOS2, SEPTIN7P9, MGRN1, SLC30A5, HLA-A, MAPK12, GASK1B, HLA-DQB2, XRRA1, ARHGEF33, GJA3, KLHL12, SMARCA4, PRICKLE2-AS1, GRM5-AS1, EYA2, WWC1, DCBLD1, FAM120B, SCN5A, PRR14L, VGLL4, CDC42BPB, FKBP10,
NAPSB, GGA3, TOP3B, ANKRD20A19P, MACROH2A2, UNK, TLCD4-RWDD3, FCHSD2, KRT3, TP53I11, GOLGA6A, ZNF691, GRIK3, ZSCAN30, CSNK1G2, NYAP2, MSH2, SGSM3, CCKBR, PELO, ITGA1, CACNG4, STXBP1, NIPAL3, ZNF571-AS1,
UPF1, ZFP3, GTF3C5, RAC2, KLHL34, HCAR2, LMAN2, PITPNM2, TRMT61A, CPPED1, NR1I2, BRCA1, PRKCE, SPINT2, CXCL14, FARP1, ANGPTL2, MROH7, SAFB2, POLR3E, HS3ST2, KRT27, PEDS1-UBE2V1, CIMIP2C, LOC654841,
JMJD7, ZNF829, FBLN1, PCDHB9, TSHZ2, GALE, PLEKHG4B, NAP1L6P, ZNF826P, JMJD7-PLA2G4B, GGA1, PIWIL1, BOLA1, TEDC2, LOC441666, NUP93, CCZ1B, LINC02693, PPP1R3B, PAPOLB, TIA1, OPTN, LOC100133315, UBE2M, EMILIN2,
SANBR, RRP12, GSTCD, MCCC2, CARMIL3, MGC16025, HCN3, PLPP7, WASF2, ENPEP, CCNP, ZBTB11, ZBTB46, DUSP26, LINC00880, ZDHHC3, EXOSC7, NAV3, UBTD2, MTCL2, LTF, PRSS23, PEX6, MIR589, CFAP92,
SOX30, LTB4R2, ACTN3, KSR2, TAF4, LSR, SNX8, MUC5AC, SLC22A12, BABAM1, CR1L, PNMT, MRPS18A, FOXN1, LGALS7B, ETF1, TAP1, KAT6B, FEM1A, SLC27A5, ESRP1, ACTL7B, WDR25, SIK1, HLF,
FRMD8, UNC13A, CLXN, PCDHGA1, AK7, LRP4, DENND2D, SDHC, AIP, RRP1, CIDEB, CELA2B, TNPO2, RNF126P1, LSM12, AFAP1, ZNF37A, SDHAP1, TGM6, SMC1A, ZNF66, HERPUD2, RAD51D, NPR2, EXOC3L4,
UBE2J2, ZMAT5, PSAP, DNAJC5, SIRAL2, TSC2, CRSP8P, ASB18, TRAF3, MYBPC3, GOPC, PGAM1P5, RPS27A, PCDHB5, CHMP1A, FADS2, THNSL2, PLEKHA4, CLEC11A, KIF7, TAF6L, QSOX2, SNX13, ZNF384, ZNF331,
MIR600HG, EPN2, CNN2, FAM184A, RGN, LMCD1-AS1, TUT1, TUBGCP2, LINC00511, PNPO, AADACL4, PCDHGA2, MKX, TNFRSF11A, PPP1R3C, RUVBL2, EFTUD2

Low dna methylation (1237):
GPHRA, TMEM33, LTA4H, HCN1, FAM53C, SOX4, NOS2, RCHY1, ADRA1D, UBE2Q2, LRRC26, FBXO9, TAGLN3, NDFIP2, GPR68, PPARG, FLJ44313, BMS1, SLC22A1, CDK6, TIMMDC1, CRTAP, CCNJL, WDPCP, IL20RA,
VWA5B2, DEPDC1B, STMN2, LTAP1, CXCL2, RBM45, ZNF777, NBEAL1, R3HDM2, ZNF26, ARHGAP28, ENDOV, MTMR9, STAC3, TTC22, PRRX1, RNF175, LOC256880, LOXL1, LOC641367, PPP1R13B-DT, CRYM, MR1, TGFBR1, SS18L2,
TBC1D3H, WDR62, LPA, PRKAR2A, CHST8, SCAND1, EVPL, CCDC149, TAC1, FRAT2, CEP85L, SLIRP-OT1, AKAP1, MT1A, SLC67A2, SETD3, TRPC5, DCBLD2, C22orf39, SECISBP2L, WBP2, RAB34, ZC3H8, IQCF1, TNRC18P1,
FOXG1, UTP3, CCNE2, WNT16, FAHD2B, SLC38A9, RALYL, IGHE, FERRY3, GDPD1, CDC27, FDX2, ZNF100, FOXD3, RSBN1, MTF1, ZNF341, EPHX3, TTC34, ADAMTSL2, STAT5A, ILDR2, ASNS, KRTAP5-AS1, LOC338797,
ACE, ANXA8, CA9, IL1RAPL1, PRSS36, NECTIN1, SH3KBP1, MIR3663, ARHGEF39, POPDC3, COP1, FBXO31, CHEK2P2, SHISA3, VTI1B, DLC1, GSC, ATP6V1B1, SHCBP1, LBX1, MTARC1, FAR1, FOXP4, RNF2, UQCC4,
NUBPL, RMP64, ZNF416, TRAF5, FTCD, HARS2, ARHGAP40, KDELR3, LOC100289650, PSMB8, VAX1, MT1L, MT1M, MSX2, ANKRD20A3P, FERD3L, LOC101448202, RAB3B, PSG1, FAM167A, CKMT2, PAGR1, OTOS, FGF5, KCNF1,
AMN, NEB, ANKHD1, ZNF839, CABLES2, ABHD12B, NOD1, RASA3, SKA3, HOXA10-HOXA9, NAT16, PLEKHF2, VPS13A, NKX1-2, NFIX, PRAP1, TP53INP1, LOC642852, LAMTOR4, CCDC9B, LOC100506844, OLIG3, ISLR2, HNRNPF, SUMO3,
TUBA8, PRAMEF1, NDUFB2, NDUFB2-AS1, RNF4, HNRNPA1L2, HYCC2, GFER, NACC2, CCDC144A, IGSF8, DSE, RAB36, ALKBH7, NTRK2, DYDC2, LINC00886, CALR, DZIP1L, SF1, POU4F2, UBE2W, TMEM109, ZFX, STXBP5,
NXF2, TCP11X2, HHAT, ENY2, DPEP1, HNF1B, UBE2E1, PWWP2B, HGFAC, TFF1, ARHGAP33, VSTM2B, POU2F2, LYST, CELF4, METTL8, DKKL1, DCAF17, PRCD, LMX1B, PSG3, C6orf141, MAN1A2, MIR429, KCNJ12,
ACER2, PGBD5, SATB2-AS1, NUP42, PRDM8, HERC2P3, CLDN7, SLC9C1, BBLN, SFTPB, FIG4, TMPRSS7, GRIN1, RPSA2, GOLGA5, RFX7, PIP5K1A, GCLM, LINC00900, ALKBH3, TMEM88, TMEM105, MGST2, RELN, NME3,
GTPBP3, MEST, CAPN7, SPMIP6, SMARCA1, DPEP2, B4GALT7, NHLRC2, HLA-C, FAM13B, COMTD1, ARSA, TBX6, VGF, PEX26, MBTPS2, GIPC2, NGEF, MSC, PDS5A, NPSR1-AS1, ROCK1, LINC00424, EXOC8, OSBPL7,
MESTIT1, LMNB1, LINC02381, RADIL, FAM229A, TNFRSF10B, ETS1, USP44, GDF7, XPA, TOMM70, EVC, LOC101559451, SLC25A32, DCAF13, ARHGAP26, TSKS, TULP2, LRGUK, STK33, ASCL5, MCIDAS, FBXW4P1, C16orf54, MARCHF11,
FAM181B, CFAP47, DCAF12, ARHGAP29, CITED2, FBXO27, CBR3-AS1, LAMC2, USP24, PROKR1, LOC100129027, MYO9A, EIF1B-AS1, WFDC2, STK16, KCNN2, SSX2, SSX2B, RASSF10, KDM6B, CACNA1G-AS1, KRT10, CCDC13, NR2E3, KRT10-AS1,
MON2, PLAGL1, TBX5-AS1, PIAS2, PCP2, DUSP3, TMEM41B, HOXA10, NXPH1, PPIA, ACAA1, POLR3B, DDIT4, NFE2L2, NRGN, MROH5, NANOGNB, ATL3, SOX1, LOC153684, HAND1, VPS41, LOC100134868, TMEM62, INO80E,
FURIN, BRD4, CD177, HLA-DRB1, HLA-DRB5, BCR, FBXL14, HLA-DRB6, TG, SNHG4, XRCC6, PITX2, RDH8, CNTROB, MTRF1L, HTR6, CRB3, BICD2, ZNF440, NFIB, PROM2, LIPE-AS1, PKNOX2, DDN, PPP1R16B,
RNF223, PDE6A, TBX4, LILRB1, INF2, KPTN, GADD45GIP1, ANKRD40, SYCP3, ARMC8, ALKBH5, SERP2, UNKL, MTSS2, RASL11B, ROS1, CCDC13-AS1, ZFX-AS1, LHFPL3, AIFM3, MIR337, ZNF444, RNF212, PUS7, SNORC,
SIX6, MYB, DST, TNKS, FOXD4, OTUB2, TMEM235, CERKL, HEXIM1, SKOR1, SYBU, CTF1, LOC401463, PPM1E, TRPS1, HSPH1, SNTB2, PANK2, RIOK1, GNAS-AS1, HOXA11, ARHGAP31, ADIPOR2, OLIG1, TSPYL1,
ANKRD12, SLC9A3, CHPF2, HYMAI, DUSP5, ENC1, ZNF823, MIRLET7E, MIR99B, TCF24, CSNK2B, ZNF91, NPR3, AFF4, ZNF491, GPANK1, MYPOP, MIR9-1HG, LTBP3, POLL, COL4A6, TBC1D10B, PCDH11Y, IFNL2, NCF1C,
QTMAN, DRD4, ZIC1, PRDM6, CA8, RAX, GALNT8, PLXNA2, MYF6, ZNF716, HELT, FGF22, MALL, FBRSL1, REX1BD, HES3, FOXO3B, PRSS55, HCG4, ADAM23, VCL, SLC17A5, DNAI2, LSAMP, GJD2,
SPAG6, DNASE1L2, SLC16A11, UBE2C, NDUFA8, UPF3A, LHX3, KLHL11, CLIC5, MICA, ZNF655, ZBED8L, TNK2, CALY, GPR62, LRRC4B, SFTPC, CRPPA, DACT3, CENPV, ARRDC3-AS1, IGHG1, RIPK3, GGTA1P, POLR1HASP,
BCL10, NEFM, ZNF492, LOC646626, SELENOM, POM121L12, BCKDHB, HMX1, IGHD, EBAG9, PCBP1, SDHAP3, PSKH2, ITGB7, PRR18, SLC15A3, C1orf50, P3H1, NFE2L3, EIF5, CCNJ, CYTH4, ANTXR2, MIR3621, ARHGAP25,
SGCE, SHC4, MRPL54, TAS1R1, DOK6, DNM1P35, LOC100129175, NANS, RAD21L1, PCDH11X, ZNF286B, CDKN2B-AS1, MICALL2, TNFRSF19, DEFB124, INTS12, MSL3B, CCDC33, SLC45A4, N4BP2L2, SEPT5-GP1BB, MAPRE2, STARD5, UBE2QL1, SSBP2,
MC2R, RPS6KC1, EMX2, LARP1, VAV1, MOB2, CDKN2B, FAM43A, LOC554223, PIERCE1, LINC00261, PTGDR, QRICH2, RNF14, SLC22A31, ALKBH8, RENBP, DHX58, LOC285847, PMS1, ST20-MTHFS, C9, IL17REL, PEX5L, CRH,
PAMR1, MUC3B, MUC3A, PDZD8, HGSNAT, LRRC49, C6orf15, SP1, TIGAR, GGT5, ANO5, ST20, DERL1, WT1-AS, POTEF, GSK3B, XYLB, CHST2, RNF39, SPANXC, CAPN9, KAZALD1, GPR161, ITGA8, CABCOCO1,
THOC6, SPSB1, COL19A1, FBN1, CHRM2, ASB16, ZNRF2P1, BMP7, MYO1H, CBX8, PTPRU, FAM181A, TMEM150C, CCDC61, MSMO1, RBM44, PGLYRP4, SVEP1, DNAH8, ZSWIM4, PNPT1, PGGHG, FOXO3, WDR86-AS1, RSPO2,
DBX1, ZNF347, KLF2, DUOXA1, TNNT3, DPCD, FAM110C, CCDC7, SSC5D, DGCR6L, FHDC1, TOR1A, WEE2-AS1, LONRF2, MAP6, LPCAT4, DGCR2, SAPCD2, DLX3, MTHFR, BAIAP3, MAB21L2, LOC574538, ASIC3, SIRT5,
TBPL1, SHE, DCAF10, AMDHD1, LOC400685, ESAM, GATA3, NR2F1, LOC283914, AK4, PPEF2, SNX32, TNFRSF10D, FAM169A, MRPS27, RBM20, LOC728743, NAP1L3, FEZ1, RBM25, PPP2R3C, RAB5IF, GPRC5A, AHI1, FRRS1L,
FZD10, MYC, TBC1D14, DYNLT4, LIN7C, STX7, CHST12, FAM13A, LOC100130849, F2RL1, AHDC1, HK3, LINC00917, MACC1, MIR3176, HMBS, TBC1D2, MIR193A, STARD9, ARFGEF3, SLC30A6, SHROOM1, IL31RA, NKX2-6, RPA3,
SYN2, RPL10A, ESCO1, DMBT1, IGFBPL1, COL6A6, MFSD6L, EMX1, LPP, ELOVL5, LY6G5C, WDR88, SRSF4, RASSF5, BSX, TENT4A, CDH1, CCDC50, MICU1, SNTB1, EHBP1, USP47, SV2B, SH2D4A, RGS9BP,
ATOSA, TBX2, EI24, FANK1, AXIN2, IMP3, FFAR1, YTHDF3, LOC283731, SHISA4, ACADS, GPIHBP1, CCDC120, MYOZ2, RHBDF1, NYAP1, QRSL1, ZIC4, FZD10-AS1, APCDD1L-DT, RASEF, ZNF334, CRIP2, GXYLT2, BMPR2,
TMEM59L, ABCA11P, SAP30, RHOB, AKR7A3, ENPP6, C19orf25, XG, HSPA12B, LOXL4, PAPOLG, PHACTR3, PUS10, PKHD1, CSAD, NEXN, MPPE1, HOXC4, SPRN, RPS16, RNF103-CHMP3, FLJ12825, FGF3, CRACDL, PROZ,
COL12A1, ZNF445, DUSP4, EARS2, POLR3K, S100B, RIMKLA, ISL1, GATA5, DTX3L, ATP1B2, TMEM215, TSPAN4, LOC389906, EEF2KMT, AIF1L, HOXC5, MBD5, FMNL1, IMPDH1, CLEC12A, LDB3, C20orf96, COL24A1, GTF3C6,
SSTR3, RFX3, MS4A15, JAK3, SH2D6, ADAT1, PHF20, ZNF98, FERMT1, TBX5, PKDREJ, BEND4, LRTM2, CD8A, SLC1A1, PLIN1, PRR5, NFKB2, FDX1, TMEM190, TRIML1, HELZ, SLC22A11, ZNF721, SORCS3,
NRIP3, NDUFV2, SPON1, SUPT20HL2, SOS2, PLEKHM1P1, GPR61, CEP135, AKAIN1, H1-4, AHCY, RBMS3, ZNF746, ST8SIA2, CEP95, ZNF467, NPAP1, CALD1, FGF8, C21orf58, CLMB, FLJ30679, TFEB, TSPAN18, IER3,
DNAJA3, RCOR2, WTAP, FAM74A3, SLC11A2, AKAP8L, FGF4, SOX11, FAM131A, FNDC5, IBA57, CD300LF, PTGER4, HMOX2, TTC3, AHRR, PLEKHO2, IPMK, ROMO1, DNMT3L, BMP1, MIR9-2HG, MIR202, FBXL2, OR2W3,
THAP12, NLRP4, ALX3, PRKG2, SLC9A3-OT1, RNF10, HSD17B1, SACK1A, DAZL, SLC66A2, ZNF862, SAMD11, ALG13, CNTN5, COPB2, ANO9, PNPLA8, UBAP1, PRR5L, GPR158-AS1, AKR1D1, HOXA-AS3, DOK4, GRM3, ARNT,
CACNG8, SAP25, ASPNAT, MT1IP, NKD2, RPRM, GBE1, HLX, SLC39A1, GINS2, GABRG1, AGAP2-AS1, PCLO, FENDRR, RASA4CP, RAPGEFL1, GRASLND, CPEB3, CBY2, STEAP4, LOC389033, TRIM2, LMO2, TXNDC15, TMEM11,
UTF1, CRLF3, DBF4, H2BW4P, ST8SIA6, NCALD, ST8SIA6-AS1, LOC100335030, TCF7L1, ZNF775, SNORD115-15, ACY1, MRFAP1, MTFR2, SNTA1, DMAP1, PTPRD, LOC283683, NPC1, KIF16B, HOXB-AS1, A2ML1, ID2, GRIN2C, SOWAHB,
TUBA4B, TP73, CCT7, SH3TC2, TBX3, LRIG3, SPHK1, POU5F1B, EVPLL, LINC00301, SHOX2, FEZF2, QNG1, MAP2K3, LFNG, SLC1A4, CTSA, ADGRA2, EPOP, IRX2-DT, SLX4IP, NHSL3, ZNF786, ABCA7, PRKCG,
SLCO4C1, LINC00221, GNG8, POTEA, AMER2, C1QBP, SRR, SV2C, LINC00092, CBX4, TESK1, ITIH2, SLC5A7, PTH2, PDLIM2, CALHM1, BHLHE22, NEK4, NGB, BICDL2, TTC16, TBK1, PVALB, OLFM3, TRIM60,
TRIM61, RNF34, FOXE3, MSANTD2, PRPF18, DOC2B, TCL1B, TBC1D30, NUDT8, ZNF704, FOXE1, ACTRT2, MIR33B, RAB24, CACNG7, ADCK5, SYN1, LOC255654, LOC100505666, TBXT, PTPN9, ST7, MRGPRE, SOX6, ANKRD33,
MIR31HG, PLEKHF1, ADGRD2, PROKR2, MAST4, CHKB, GNAS, PLEKHA8, LOC643406, RAB18, PAX6-AS1, SLC49A4, UQCRFS1, HAND2, HDX, ZNF354B, NR2F2, SLITRK1, SLC35G2, STS, MAPK6, OLFML2A, NPEPL1, ENO2, ZFP41,
LRRC71, ARX, RPP14, TREX2, KHDRBS3, CTNNA2, CATSPERD, PIPSL, MCF2L2, SOX7, OVOS2P, LRIT1, SLC16A10, ACY3, PIR, PIR-FIGF, ZNF764, TIAL1, BGN, ZBED5-AS1, CCDC106, SMARCD3, TMX2-CTNND1, BRSK1, FOXJ1,
INTS14, GPC2, NRXN2, TNS2, ADGRG3, CDK18, KCND2, KLF14, SYT7, ALKAL1, JAKMIP2-AS1, SLC35A2, IGF2BP1, GATA2, MAB21L4, OTOP1, WIPF3, CNTNAP3B, SPTB, SRGAP1, TRH, GINS3, SACS, B4GALT1, TLX1,
HELQ, C8orf82, MYOD1, CFAP299, TRAC, WTIP, EPHA10, UBXN6, SP6, GMPS, PLAAT1, PDZD7, MSH4, GPC1, KIAA1958, CCT6A3P, ACBD4, PDK3, ANKMY2, KCTD12, SUPT16H, HOOK2, WDR35, CLCF1, CCDC30,
CYB5D1, COIL, GNRHR2, SSR3, RASL10B, KCTD17, HSPB9, MPV17L2, FRAS1, HAS2, HAS2-AS1, PDLIM1, LOC100287036, KLHDC1, DENND1C, FOXL1, ADCYAP1, LRRK1, SEMA6C, SSTR4, RAB7A, IGF2-AS, SNAP91, ERMP1, TRIM74,
IRX1, NXPH3, PPM1G, DDX46, ISCA1, TBX20, ACVR1C, ADAMTS13, SENP3, TRAM1, FAM131B, NRBP1, PSD, CYP26B1, HMG20B, ESRRB, RASA2, PPAN, GALNT7, KLHL7, ARGLU1, PGLS, TSTD1, CALCR, GPR39,
HOXC6, MYPN, IFT52, LOC100129550, SNCG, FOXD2-AS1, CERNA1, H2AB3, HSPB1, CPNE5, UNC5D, TEX101, COL4A4, FOXA2, OSR1, CCDC85A, EGR3, TNFAIP3, UBP1, FNDC4, B3GNT5, SLC12A5, DGKG, RPP25, CTNND1,
TUBA4A, LOC101054525, NR4A3, MIR548AI, FLJ13224, ARHGEF25, CCDC142, SLAIN2, ARHGAP27, MECP2, TLE5, HPS6, ELFN2, DYNLL1, VWA7, NRAV, ZFR, SNX10, CCDC3, NUFIP1, KDM5C, CCSER2, ECT2L, MATN1, CFLAR,
MINAR1, GEMIN2, ATG7, INHBB, PNO1, GRAMD1B, CPEB1, TMEM116, HRAS, AMACR, DDAH1, CCDC47
